Organism: Mus musculus
Source: miEAA, GO Annotations indirect mature

microRNAs (5):
- mmu-miR-7b-5p
- mmu-miR-30e-5p
- mmu-miR-3062-5p
- mmu-miR-15a-5p
- mmu-miR-26a-5p

microRNA set: protein folding in endoplasmic reticulum (GO:0034975)
